Organism: Mus musculus
Source: Alliance of Genome Resources disease annotations
Evidence codes: IEA electronic annotation

Associated genes (1):
- Bmp4 (bone morphogenetic protein 4): marker via orthology, IEA based on BMP4 (Hsa)

Disease: myositis ossificans
A myositis that is accompanied by ossification of muscle tissue or bony deposits in the muscles.
Identifier: DOID:668
Synonyms: myisitis ossificans; ossification - muscle
Parent terms: is a myositis
